Organism: Homo sapiens
Source: DGIdb

Targets (8):
- POLH (DNA polymerase eta): DTC
- MAPT (microtubule associated protein tau): DTC
- POLK (DNA polymerase kappa): DTC
- HPGD (15-hydroxyprostaglandin dehydrogenase): DTC
- FEN1 (flap structure-specific endonuclease 1): DTC
- VCP (valosin containing protein): DTC
- ADAMTSL4-AS1 (ADAMTSL4 antisense RNA 1): DTC
- POLI (DNA polymerase iota): DTC

Compound: AMENTOFLAVONE
